# phosphate transmembrane transporter activity

Organism: Homo sapiens
Source: Harmonizome dataset GO Molecular Function Annotations 2025
Set type: molecular function
Association: gene-molecular function associations from curated gene annotations
Measurement: association by literature curation

Catalysis of the transfer of phosphate from one side of the membrane to the other. (Gene Ontology, GO_1901677)

Genes (17):
ADAMTS8 ANKH SLC17A1 SLC17A2 SLC17A3 SLC17A4 SLC17A6 SLC17A7 SLC17A8 SLC20A1 SLC20A2 SLC25A3 SLC34A1 SLC34A2 SLC34A3 UCP2 XPR1

Link: http://amigo.geneontology.org/amigo/term/GO:0005315
